Organism: Homo sapiens
Source: miEAA, miRPathDB Reactome mature

microRNAs (15):
hsa-let-7a-5p hsa-miR-1268a hsa-miR-1268b hsa-miR-143-3p hsa-miR-181a-5p hsa-miR-200b-3p hsa-miR-200c-3p hsa-miR-214-3p hsa-miR-216b-5p hsa-miR-4261 hsa-miR-429 hsa-miR-5010-3p hsa-miR-543 hsa-miR-585-3p hsa-miR-8068

microRNA set: Estrogen-stimulated signaling through PRKCZ
